Organism: Homo sapiens
Source: Enrichr library DisGeNET
Set type: genes associated with a disease
Resource: https://www.disgenet.org

Genes (21):
STATH, BMS1, KLHL2, RRM1, TOP2A, TP53, E2F1, MYB, F2RL3, MYBL2, PKMYT1, SOX11, FOXM1, ADGRE5, MT-CYB, NFIB, KRT16, PKM, ACACA, PTGES, UBE2C

Gene list: myeloblastosis
